microRNA set: protein transmembrane transport (GO:0071806)
Species: Homo sapiens
Database: miEAA, GO Annotations indirect mature

microRNAs (19):
hsa-miR-93-5p, hsa-miR-148a-5p, hsa-miR-26a-5p, hsa-miR-519d-3p, hsa-miR-33a-3p, hsa-miR-17-5p, hsa-miR-20b-5p, hsa-miR-33a-5p, hsa-miR-613, hsa-miR-33b-3p, hsa-miR-302a-3p, hsa-miR-27a-3p, hsa-miR-33b-5p, hsa-miR-26b-5p, hsa-miR-128-3p, hsa-miR-20a-5p, hsa-miR-27b-3p, hsa-miR-106b-5p, hsa-miR-19a-3p
